Disease: aromatic L-amino acid decarboxylase deficiency
Species: Homo sapiens
Database: Rat Genome Database disease ontology annotations
Description: An inherited metabolic disorder that is characterized by reduced production of serotonin and dopamine resulting in hypotonia, hypokinesia, ptosis oculogyric crises, and signs of autonomic dysfunction, and has material basis in autosomal recessive inheritance of homozygous or compound heterozygous mutation in the dopa decarboxylase gene (DDC) on chromosome 7p12.
Identifier: DOID:0090123
Synonyms: AADCD; AADC deficiency; aromatic amino acid decarboxylase deficiency; DDC deficiency; deficiency of aromatic-L-amino-acid decarboxylase; DOPA decarboxylase deficiency
Parent terms: is a amino acid metabolic disorder
Evidence codes: EXP inferred from experiment; IAGP association of genotype and phenotype; ISS sequence or structural similarity

Genes annotated directly (1):
- DDC (dopa decarboxylase): EXP from CTD; IAGP from ClinVar; IAGP from OMIM; 17 more
